snRNA 3'-end processing
Danio rerio, Gene Ontology annotations

Any process involved in forming the mature 3' end of an snRNA molecule.

Identifier: GO:0034472
Synonyms: snRNA 3' end processing
Parent terms: is a snRNA processing; is a RNA 3'-end processing
Child terms with annotated genes: U1 snRNA 3'-end processing (1); U2 snRNA 3'-end processing (1); U4 snRNA 3'-end processing (4); U5 snRNA 3'-end processing (1); U6 snRNA 3'-end processing (1)
Aspect: biological process
Evidence codes: IBA biological aspect of ancestor; IEA electronic annotation; ISS sequence or structural similarity

Genes annotated directly (2):
- ints11 (integrator complex subunit 11): involved in, ISS
- ints8 (integrator complex subunit 8): involved in, IEA; IBA

Genes annotated directly: involved in, IBA (8):
- ints12 (integrator complex subunit 12)
- ints14 (integrator complex subunit 14)
- ints2 (integrator complex subunit 2)
- ints4 (integrator complex subunit 4)
- ints5 (integrator complex subunit 5)
- ints6l (integrator complex subunit 6 like)
- ints7 (integrator complex subunit 7)
- toe1 (target of EGR1, exonuclease)

Further genes annotated to more specific terms (6):
exosc2 exosc5 exosc6 exosc9 ints1 usb1
